Organism: Homo sapiens
Source: Enrichr library Jensen COMPARTMENTS (part 2 of 3)
Set type: proteins located in a subcellular compartment
Resource: http://compartments.jensenlab.org/

Genes, continued:
GRIN3A, GRIN3B, GRINA, GRIP1, GRK1, GRK4, GRK7, GRM1, GRM2, GRM3, GRM4, GRM5, GRM6, GRM7, GRM8, GRPEL1, GRPEL2, GRPR, GSG1, GSG1L, GSG1L2, GSR, GTSCR1, GUCA1A, GUCA1B,
GUCA1C, GUCY2C, GUCY2D, GUCY2F, GXYLT1, GXYLT2, GYPA, GYPB, GYPC, GYPE, GZMA, GZMB, H3BPX4, HACD1, HACD2, HACD3, HACD4, HACL2, HAS1, HAS2, HAS3, HAVCR1, HAVCR2, HBEGF, HCAR1,
HCAR2, HCAR3, HCK, HCN1, HCN2, HCN3, HCN4, HCRTR1, HCRTR2, HCST, HDAC6, HECTD4, HEG1, HEPACAM, HEPACAM2, HEPH, HEPHL1, HERPUD1, HERPUD2, HFE, HGSNAT, HHAT, HHATL, HHIP, HHLA2,
HID1, HIGD1A, HIGD1B, HIGD1C, HIGD2A, HIGD2B, HILPDA, HIP1R, HJV, HK1, HLA-A, HLA-B, HLA-C, HLA-DMA, HLA-DMB, HLA-DOA, HLA-DOB, HLA-DPA1, HLA-DPB1, HLA-DQA2, HLA-DRA, HLA-DRB1, HLA-DRB5, HLA-E, HLA-F,
HLA-G, HM13, HMGCLL1, HMGCR, HMOX1, HMOX2, HNRNPM, HOMER1, HOMER2, HOMER3, HPCA, HPGD, HPN, HPS1, HPSE, HRC, HRCT1, HRH1, HRH2, HRH3, HRH4, HRK, HS2ST1, HS3ST1, HS3ST2,
HS3ST3A1, HS3ST3B1, HS3ST4, HS3ST5, HS3ST6, HS6ST1, HS6ST2, HS6ST3, HSD11B1, HSD11B2, HSD17B12, HSD17B2, HSD17B3, HSD17B7, HSD3B1, HSD3B2, HSD3B7, HSP90AA1, HSP90AB1, HSP90B1, HSPA2, HSPA5, HSPA8, HSPD1, HTR1A,
HTR1B, HTR1D, HTR1E, HTR1F, HTR2A, HTR2B, HTR2C, HTR3A, HTR3B, HTR3C, HTR3D, HTR3E, HTR4, HTR5A, HTR6, HTR7, HTRA2, HVCN1, HYAL2, HYAL4, ICAM1, ICAM2, ICAM3, ICAM4, ICAM5,
ICMT, ICOS, ICOSLG, IER3, IER3IP1, IFI27, IFI27L1, IFI27L2, IFI6, IFIT5, IFITM1, IFITM10, IFITM2, IFITM3, IFITM5, IFNAR1, IFNAR2, IFNG, IFNGR1, IFNGR2, IFNL1, IFNLR1, IGDCC3, IGDCC4, IGF1,
IGF1R, IGF2R, IGFBP2, IGFLR1, IGLL1, IGLL5, IGSF1, IGSF11, IGSF23, IGSF3, IGSF5, IGSF6, IGSF8, IGSF9, IGSF9B, IKBIP, IKBKB, IL10RA, IL10RB, IL11RA, IL12RB1, IL12RB2, IL13, IL13RA1, IL13RA2,
IL15, IL15RA, IL17A, IL17RA, IL17RB, IL17RC, IL17RD, IL17RE, IL17REL, IL18R1, IL18RAP, IL1R1, IL1R2, IL1RAP, IL1RAPL1, IL1RAPL2, IL20RA, IL20RB, IL21R, IL22RA1, IL22RA2, IL23R, IL27RA, IL2RA, IL2RB,
IL2RG, IL31RA, IL33R, IL36R, IL3RA, IL4, IL4R, IL5RA, IL6, IL6R, IL6ST, IL7R, IL9R, ILDR1, ILDR2, IMMP1L, IMMP2L, IMMT, IMPG2, INAFM1, INHA, INPP5B, INPP5D, INPP5F, INPP5K,
INSIG1, INSIG2, INSR, INSRR, INTS1, INTS2, INTS5, IQGAP1, IQGAP3, IQSEC3, IRAG1, IRAG2, IRAK1, IRGM, IRS1, ISLR2, ITFG1, ITGA1, ITGA10, ITGA11, ITGA2, ITGA2B, ITGA3, ITGA4, ITGA5,
ITGA6, ITGA7, ITGA8, ITGA9, ITGAD, ITGAE, ITGAL, ITGAM, ITGAV, ITGAX, ITGB1, ITGB2, ITGB3, ITGB4, ITGB5, ITGB6, ITGB7, ITGB8, ITK, ITLN1, ITM2A, ITM2B, ITM2C, ITPK1, ITPR1,
ITPR2, ITPR3, ITPRIPL1, ITPRIPL2, ITSN1, IYD, IZUMO1, IZUMO1R, IZUMO2, IZUMO3, JAG1, JAG2, JAGN1, JAK1, JAK2, JAK3, JAKMIP1, JAM2, JAM3, JAML, JKAMP, JPH1, JPH2, JPH3, JPH4,
JSRP1, JTB, JUP, KANK1, KASH5, KCNA1, KCNA10, KCNA2, KCNA3, KCNA4, KCNA5, KCNA6, KCNA7, KCNAB1, KCNAB2, KCNAB3, KCNB1, KCNB2, KCNC1, KCNC2, KCNC3, KCNC4, KCND1, KCND2, KCND3,
KCNE1, KCNE2, KCNE3, KCNE4, KCNE5, KCNF1, KCNG1, KCNG2, KCNG3, KCNG4, KCNH1, KCNH2, KCNH3, KCNH4, KCNH5, KCNH6, KCNH7, KCNH8, KCNIP1, KCNIP2, KCNIP3, KCNIP4, KCNJ1, KCNJ10, KCNJ11,
KCNJ12, KCNJ13, KCNJ14, KCNJ15, KCNJ16, KCNJ2, KCNJ3, KCNJ4, KCNJ5, KCNJ6, KCNJ8, KCNJ9, KCNK1, KCNK10, KCNK12, KCNK13, KCNK15, KCNK16, KCNK17, KCNK18, KCNK2, KCNK3, KCNK4, KCNK5, KCNK6,
KCNK7, KCNK9, KCNMA1, KCNMB1, KCNMB2, KCNMB3, KCNMB4, KCNN2, KCNN3, KCNN4, KCNQ1, KCNQ2, KCNQ3, KCNQ4, KCNQ5, KCNS1, KCNS2, KCNS3, KCNT1, KCNT2, KCNU1, KCNV1, KCNV2, KCTD12, KCTD16,
KCTD8, KDELR1, KDELR2, KDELR3, KDR, KDSR, KEL, KHDC1, KHDRBS1, KIAA0319, KIAA0319L, KIAA1549, KIAA1549L, KIAA2013, KIDINS220, KIF17, KIF18A, KIFAP3, KIR2DL1, KIR2DL2, KIR2DL3, KIR2DL4, KIR3DL1, KIR3DL2, KIR3DL3,
KIRREL1, KIRREL2, KIRREL3, KISS1, KISS1R, KIT, KITLG, KL, KLB, KLHDC7A, KLHL14, KLHL17, KLHL41, KLRB1, KLRC1, KLRC2, KLRC3, KLRC4, KLRD1, KLRF1, KLRF2, KLRG1, KLRG2, KLRK1, KMO,
KNCN, KRAS, KREMEN1, KREMEN2, KRT10-AS1, KRT19, KRT8, KRTCAP2, KRTCAP3, KSR1, KTN1, L1CAM, L2HGDH, LAG3, LAIR1, LAMP1, LAMP2, LAMP3, LAMP5, LAMTOR1, LAMTOR2, LAMTOR3, LAMTOR4, LAMTOR5, LANCL1,
LAPTM4A, LAPTM4B, LAPTM5, LARGE1, LARGE2, LAT, LAT2, LAX1, LAYN, LBR, LCK, LCLAT1, LCP1, LCP2, LCT, LCTL, LDAF1, LDHB, LDLR, LDLRAD1, LDLRAD2, LDLRAD3, LDLRAD4, LDLRAP1, LEMD1,
LEMD2, LEMD3, LEPR, LEPROT, LEPROTL1, LETM1, LETM2, LETMD1, LFNG, LGALS3, LGR4, LGR5, LGR6, LHCGR, LHFPL1, LHFPL2, LHFPL3, LHFPL4, LHFPL5, LHFPL6, LHFPL7, LIFR, LILRA1, LILRA2, LILRA4,
LILRA5, LILRA6, LILRB1, LILRB2, LILRB3, LILRB4, LILRB5, LIM2, LIME1, LIN7A, LIN7B, LIN7C, LINC00862, LINC02903, LINC02905, LINC02912, LINGO1, LINGO2, LINGO3, LINGO4, LIPE, LMAN1, LMAN1L, LMAN2, LMAN2L,
LMBR1, LMBR1L, LMBRD1, LMBRD2, LMF1, LMF2, LMTK1, LMTK2, LMTK3, LNPEP, LNPK, LOC100130348, LOC100132247, LOC100288814, LOC100507003, LOC100507203, LOC100507341, LOC100996504, LOC101060101, LOC147670, LOC388849, LOC440335, LOC619207, LOC646862, LOC728888,
LPAR1, LPAR2, LPAR3, LPAR4, LPAR5, LPAR6, LPCAT1, LPCAT2, LPCAT3, LPCAT4, LPGAT1, LPIN1, LPIN2, LPIN3, LPL, LPO, LRAT, LRBA, LRFN1, LRFN2, LRFN3, LRFN4, LRFN5, LRIG1, LRIG2,
LRIG3, LRIT1, LRIT2, LRIT3, LRP1, LRP10, LRP11, LRP12, LRP1B, LRP2, LRP3, LRP4, LRP5, LRP6, LRP8, LRPPRC, LRRC15, LRRC19, LRRC24, LRRC25, LRRC26, LRRC3, LRRC32, LRRC37A, LRRC37A2,
LRRC37A3, LRRC37B, LRRC38, LRRC3B, LRRC3C, LRRC4, LRRC4B, LRRC4C, LRRC52, LRRC53, LRRC55, LRRC59, LRRC66, LRRC7, LRRC70, LRRC8A, LRRC8B, LRRC8C, LRRC8D, LRRC8E, LRRK2, LRRN1, LRRN2, LRRN3, LRRN4,
LRRN4CL, LRRTM1, LRRTM2, LRRTM3, LRRTM4, LRTM1, LRTM2, LRTOMT, LSAMP, LSMEM1, LSMEM2, LSR, LSS, LTAP1, LTB, LTB4R, LTB4R2, LTBR, LTC4S, LTK, LTV1, LVRN, LY6D, LY6E, LY6G6C,
LY6G6D, LY6G6F, LY6H, LY6K, LY6L, LY75, LY9, LY96, LYN, LYNX1, LYPD1, LYPD2, LYPD3, LYPD4, LYPD5, LYPD6B, LYPD8, LYSET, LYSMD3, LYSMD4, LYVE1, LZTS1, LZTS3, M1AP, M6PR,
MACF1, MACO1, MADCAM1, MADD, MAEA, MAG, MAGEE1, MAGT1, MAJIN, MAL, MALL, MALRD1, MAMDC4, MAN1A1, MAN1A2, MAN1B1, MAN1C1, MAN2A1, MAN2A2, MANBAL, MANEA, MANEAL, MANSC1, MANSC4, MAOA,
MAOB, MAP2K2, MAP3K5, MAP4K2, MAP7, MAPK1, MAPK3, MAPK8IP1, MAPK8IP3, MAPRE1, MARCHF1, MARCHF11, MARCHF2, MARCHF3, MARCHF4, MARCHF5, MARCHF6, MARCHF8, MARCHF9, MARCO, MARK2, MARVELD1, MARVELD2, MARVELD3, MAS1,
MAS1L, MATK, MAVS, MBOAT1, MBOAT2, MBOAT4, MBOAT7, MBTPS1, MBTPS2, MC1R, MC2R, MC3R, MC4R, MC5R, MCAM, MCEMP1, MCF2L, MCFD2, MCHR1, MCHR2, MCL1, MCOLN1, MCOLN2, MCOLN3, MCTP1,
MCTP2, MCU, MCUB, MCUR1, MDGA1, MDGA2, MEGF10, MEGF11, MEGF8, MEGF9, MELTF, MEP1A, MEP1B, MERTK, MEST, MET, METTL23, METTL25B, MFAP3, MFAP3L, MFF, MFGE8, MFN1, MFN2, MFNG,
MFRP, MFSD1, MFSD11, MFSD12, MFSD2A, MFSD2B, MFSD6, MFSD6L, MFSD8, MGAM, MGARP, MGAT1, MGAT2, MGAT3, MGAT4A, MGAT4B, MGAT4C, MGAT5, MGAT5B, MGLL, MGST1, MGST2, MGST3, MIA2, MIA3,
MICALL1, MICB, MICOS10, MICOS13, MICU1, MICU2, MICU3, MIEF1, MIEF2, MIEN1, MIGA1, MIGA2, MIMS1, MIMS2, MINAR1, MINAR2, MINK1, MIP, MISO1, MITD1, MLANA, MLC1, MLEC, MLNR, MMD,
MMD2, MME, MMEL1, MMGT1, MMP14, MMP15, MMP16, MMP17, MMP23B, MMP24, MMP25, MMP27, MOG, MOGAT1, MOGAT2, MOGAT3, MOGS, MOSPD1, MOSPD2, MOSPD3, MOXD1, MPC1, MPC2, MPDU1, MPDZ,
MPEG1, MPIG6B, MPL, MPP1, MPP2, MPP3, MPP7, MPPE1, MPPH, MPV17, MPV17L, MPV17L2, MPZ, MPZL1, MPZL2, MPZL3, MR1, MRAP, MRAP2, MRC1, MRC2, MREG, MRGPRD, MRGPRE, MRGPRF,
MRGPRG, MRGPRX1, MRGPRX2, MRGPRX3, MRGPRX4, MROH7, MRS2, MS4A1, MS4A10, MS4A12, MS4A13, MS4A14, MS4A15, MS4A18, MS4A2, MS4A3, MS4A4A, MS4A4E, MS4A5, MS4A6A, MS4A6E, MS4A7, MS4A8, MSLN, MSLNL,
MSMO1, MSN, MSR1, MST1R, MT-ATP6, MT-ATP8, MT-CO1, MT-CO2, MT-CO3, MT-CYB, MT-ND1, MT-ND2, MT-ND3, MT-ND4, MT-ND4L, MT-ND5, MT-ND6, MTARC1, MTCH1, MTCH2, MTCL1, MTCL3, MTDH, MTFP1, MTMR2,
MTMR3, MTNAP1, MTNR1A, MTNR1B, MTOR, MTX1, MUC1, MUC12, MUC13, MUC15, MUC16, MUC17, MUC20, MUC21, MUC22, MUC3A, MUC4, MUL1, MUSK, MVB12A, MVB12B, MX1, MXRA7, MXRA8, MYADM,
MYADML2, MYH9, MYLIP, MYMK, MYO10, MYO1A, MYO1C, MYO1D, MYO1G, MYO6, MYO7A, MYO9A, MYOF, MYORG, MYRF, MYRFL, MYZAP, NAALAD2, NAALADL1, NAALADL2, NAGPA, NAIP, NALCN, NALF1, NALF2,
NAPA, NAPB, NAPEPLD, NAPG, NAT14, NAT8, NAV3, NBAS, NBEAL1, NBEAL2, NCALD, NCAM1, NCAM2, NCEH1, NCF1, NCF2, NCF4, NCKAP1, NCKAP1L, NCLN, NCMAP, NCR1, NCR2, NCR3, NCR3LG1,
NCS1, NCSTN, NDC1, NDFIP1, NDFIP2, NDRG4, NDST1, NDST2, NDST3, NDST4, NDUA7, NDUFA1, NDUFA10, NDUFA11, NDUFA12, NDUFA13, NDUFA2, NDUFA3, NDUFA5, NDUFA6, NDUFA7, NDUFA8, NDUFA9, NDUFAB1, NDUFAF1,
NDUFAF5, NDUFAF6, NDUFB1, NDUFB10, NDUFB11, NDUFB2, NDUFB3, NDUFB4, NDUFB5, NDUFB6, NDUFB7, NDUFB8, NDUFB9, NDUFC1, NDUFC2, NDUFC2-KCTD14, NDUFS1, NDUFS2, NDUFS3, NDUFS4, NDUFS5, NDUFS6, NDUFS7, NDUFS8, NDUFV1,
NDUFV2, NDUFV3, NECAB3, NECAP1, NECAP2, NECTIN1, NECTIN2, NECTIN3, NECTIN4, NEDD4, NEGR1, NEMP1, NEMP2, NEO1, NETO1, NETO2, NEU3, NEURL1, NF1, NF2, NFAM1, NFASC, NFE2L1, NFXL1, NGFR,
NHERF1, NHERF2, NHERF4, NHS, NINJ1, NINJ2, NIPA1, NIPA2, NIPAL1, NIPAL2, NIPAL3, NIPAL4, NIPSNAP1, NIPSNAP2, NKAIN1, NKAIN2, NKAIN3, NKAIN4, NKD2, NKG7, NKPD1, NLGN1, NLGN2, NLGN3, NLGN4X,
NLGN4Y, NLRP10, NMBR, NME1, NMT1, NMT2, NMUR1, NMUR2, NNT, NOC4L, NOD1, NOD2, NOMO1, NOMO2, NOMO3, NOS1, NOS1AP, NOS3, NOTCH1, NOTCH2, NOTCH3, NOTCH4, NOX1, NOX3, NOX4,
NOX5, NOXA1, NOXO1, NPBWR1, NPBWR2, NPC1, NPC1L1, NPDC1, NPFFR1, NPFFR2, NPHS1, NPHS2, NPIPB3, NPLOC4, NPNT, NPR1, NPR2, NPR3, NPSR1, NPTN, NPTXR, NPY1R, NPY2R, NPY4R, NPY5R,
NR3C2, NRBF2, NRCAM, NRG1, NRG2, NRG3, NRG4, NRM, NRN1, NRN1L, NRP1, NRP2, NRROS, NRSN1, NRSN2, NRXN1, NRXN2, NRXN3, NSDHL, NSG1, NSG2, NSMAF, NSMF, NT5E, NTM,
NTNG1, NTNG2, NTRK1, NTRK2, NTRK3, NTSR1, NTSR2, NUCB1, NUMB, NUP210, NUP210L, NUP62, NUS1, NUTF2, NXNL1, NXPE2, NYNRIN, OCA2, OCLN, OCRL, OCSTAMP, ODF4, ODR4, OGFOD3, OLFM2,
OLFM3, OLR1, OMA1, OMG, OPA1, OPALIN, OPCML, OPN1LW, OPN1MW, OPN1MW2, OPN1SW, OPN3, OPN4, OPN5, OPRD1, OPRK1, OPRL1, OPRM1, OR10A2, OR10A3, OR10A4, OR10A5, OR10A6, OR10A7, OR10AD1,
OR10AG1, OR10C1, OR10D3, OR10G2, OR10G3, OR10G4, OR10G7, OR10G8, OR10G9, OR10H1, OR10H2, OR10H3, OR10H4, OR10H5, OR10J1, OR10J3, OR10J5, OR10K1, OR10K2, OR10P1, OR10Q1, OR10R2, OR10S1, OR10T2, OR10V1,
OR10W1, OR10X1, OR10Z1, OR11A1, OR11G2, OR11H1, OR11H12, OR11H4, OR11H6, OR11L1, OR12D2, OR12D3, OR13A1, OR13C2, OR13C3, OR13C4, OR13C5, OR13C8, OR13C9, OR13D1, OR13F1, OR13G1, OR13H1, OR13J1, OR14A16,
OR14A2, OR14C36, OR14I1, OR14J1, OR14K1, OR1A1, OR1A2, OR1B1, OR1C1, OR1D2, OR1D5, OR1E1, OR1E2, OR1F1, OR1G1, OR1I1, OR1J1, OR1J2, OR1J4, OR1K1, OR1L1, OR1L3, OR1L4, OR1L6, OR1L8,
OR1M1, OR1N1, OR1N2, OR1Q1, OR1S1, OR1S2, OR2A1, OR2A12, OR2A14, OR2A2, OR2A25, OR2A4, OR2A42, OR2A5, OR2A7, OR2AE1, OR2AG1, OR2AG2, OR2AJ1, OR2AK2, OR2AP1, OR2AT4, OR2B11, OR2B2, OR2B3,
OR2B6, OR2C1, OR2C3, OR2D2, OR2D3, OR2F1, OR2F2, OR2G2, OR2G3, OR2G6, OR2H1, OR2H2, OR2J1, OR2J2, OR2J3, OR2K2, OR2L13, OR2L2, OR2L3, OR2L5, OR2L8, OR2M2, OR2M3, OR2M4, OR2M5,
OR2M7, OR2S2, OR2T1, OR2T10, OR2T11, OR2T12, OR2T2, OR2T27, OR2T29, OR2T3, OR2T33, OR2T34, OR2T35, OR2T4, OR2T5, OR2T6, OR2T8, OR2V1, OR2V2, OR2W1, OR2W3, OR2Y1, OR2Z1, OR3A1, OR3A2,
OR3A3, OR4A15, OR4A16, OR4A47, OR4A5, OR4B1, OR4C11, OR4C12, OR4C13, OR4C15, OR4C16, OR4C3, OR4C46, OR4C5, OR4C6, OR4D1, OR4D10, OR4D11, OR4D2, OR4D5, OR4D6, OR4D9, OR4E2, OR4F15, OR4F16,
OR4F17, OR4F21, OR4F29, OR4F3, OR4F4, OR4F5, OR4F6, OR4K1, OR4K13, OR4K14, OR4K15, OR4K17, OR4K2, OR4K5, OR4L1, OR4M1, OR4M2, OR4N2, OR4N4, OR4N5, OR4P4, OR4Q3, OR4S1, OR4S2, OR4X1,
OR4X2, OR51A2, OR51A4, OR51A7, OR51B2, OR51B4, OR51B5, OR51B6, OR51D1, OR51E1, OR51E2, OR51F1, OR51F2, OR51G1, OR51G2, OR51H1, OR51I1, OR51I2, OR51J1, OR51L1, OR51M1, OR51Q1, OR51S1, OR51T1, OR51V1,
OR52A1, OR52A5, OR52B2, OR52B4, OR52B6, OR52D1, OR52E2, OR52E4, OR52E6, OR52E8, OR52H1, OR52I1, OR52I2, OR52J3, OR52K1, OR52K2, OR52L1, OR52M1, OR52N2, OR52N4, OR52N5, OR52R1, OR52W1, OR56A1, OR56A3,
OR56A4, OR56B1, OR56B4, OR5A1, OR5A2, OR5AC2, OR5AK2, OR5AN1, OR5AP2, OR5AR1, OR5AS1, OR5AU1, OR5B12, OR5B17, OR5B2, OR5B21, OR5B3, OR5C1, OR5D13, OR5D14, OR5D16, OR5D18, OR5F1, OR5H1, OR5H14,
OR5H15, OR5H2, OR5H6, OR5I1, OR5J2, OR5K1, OR5K2, OR5K3, OR5K4, OR5L1, OR5L2, OR5M1, OR5M10, OR5M11, OR5M3, OR5M8, OR5M9, OR5P2, OR5P3, OR5T1, OR5T2, OR5T3, OR5V1, OR5W2, OR6A2,
OR6B1, OR6B2, OR6B3, OR6C1, OR6C2, OR6C3, OR6C4, OR6C6, OR6C65, OR6C68, OR6C70, OR6C74, OR6C75, OR6C76, OR6F1, OR6J1, OR6K2, OR6K3, OR6K6, OR6M1, OR6N1, OR6N2, OR6P1, OR6Q1, OR6S1,
OR6T1, OR6V1, OR6X1, OR6Y1, OR7A10, OR7A17, OR7A5, OR7C1, OR7C2, OR7D2, OR7D4, OR7E24, OR7G1, OR7G2, OR7G3, OR8A1, OR8B12, OR8B2, OR8B3, OR8B4, OR8B8, OR8D1, OR8D2, OR8D4, OR8H1,
OR8H2, OR8H3, OR8I2, OR8J1, OR8J3, OR8K1, OR8K3, OR8K5, OR8S1, OR8U1, OR8U3, OR9A2, OR9A4, OR9G1, OR9G4, OR9I1, OR9K2, OR9Q1, OR9Q2, ORAI1, ORAI2, ORAI3, ORMDL1, ORMDL2, ORMDL3,
OS9, OSBP, OSBPL3, OSBPL5, OSBPL6, OSBPL7, OSBPL8, OSCAR, OSCP1, OSMR, OSR1, OST4, OSTC, OSTM1, OTOA, OTOF, OTOG, OTOP1, OTOP2, OTOP3, OXA1L, OXER1, OXGR1, OXTR, P2RX1,
P2RX2, P2RX3, P2RX4, P2RX5, P2RX6, P2RX7, P2RY1, P2RY10, P2RY11, P2RY12, P2RY13, P2RY14, P2RY2, P2RY4, P2RY6, P2RY8, P4HB, P4HTM, PACC1, PACSIN1, PACSIN2, PAG1, PAK1, PALM, PAM,
PAM16, PANK1, PANX1, PANX2, PANX3, PAPPA-AS1, PAQR3, PAQR4, PAQR5, PAQR6, PAQR7, PAQR8, PAQR9, PARD6B, PARK7, PARL, PARM1, PARP16, PATJ, PCDH1, PCDH10, PCDH11X, PCDH11Y, PCDH12, PCDH15,
PCDH17, PCDH18, PCDH19, PCDH20, PCDH7, PCDH8, PCDH9, PCDHA1, PCDHA10, PCDHA11, PCDHA12, PCDHA13, PCDHA2, PCDHA3, PCDHA4, PCDHA5, PCDHA6, PCDHA7, PCDHA8, PCDHA9, PCDHAC1, PCDHAC2, PCDHB1, PCDHB10, PCDHB11,
PCDHB12, PCDHB13, PCDHB14, PCDHB15, PCDHB16, PCDHB2, PCDHB3, PCDHB4, PCDHB5, PCDHB6, PCDHB7, PCDHB8, PCDHGA1, PCDHGA10, PCDHGA11, PCDHGA12, PCDHGA2, PCDHGA3, PCDHGA4, PCDHGA5, PCDHGA6, PCDHGA7, PCDHGA8, PCDHGA9, PCDHGB1,
PCDHGB2, PCDHGB3, PCDHGB4, PCDHGB6, PCDHGB7, PCDHGC3, PCDHGC4, PCDHGC5, PCNX1, PCNX2, PCNX3, PCNX4, PCSK4, PCSK5, PCSK7, PCSK9, PCYT1A, PCYT1B, PCYT2, PDCD1, PDCD1LG2, PDCD6, PDCD6IP, PDE2A, PDE3A,
PDE3B, PDE4A, PDE4D, PDE6A, PDE6B, PDE6G, PDE9A, PDGFB, PDGFRA, PDGFRB, PDIA5, PDIA6, PDLIM5, PDPN, PDXP, PDZD11, PDZK1, PDZK1IP1, PEAR1, PEDS1, PEMT, PERP, PET100, PEX10, PEX11A,
PEX11B, PEX11G, PEX12, PEX13, PEX14, PEX16, PEX19, PEX2, PEX26, PEX3, PFKM, PGAM5, PGAP1, PGAP2, PGAP3, PGAP4, PGAP6, PGBD5, PGK1, PGM5, PGRMC1, PGRMC2, PHB1, PHEX, PHLPP2,
PI4K2A, PI4KB, PIANP, PICALM, PICK1, PIEZO1, PIEZO2, PIGA, PIGB, PIGC, PIGF, PIGG, PIGH, PIGK, PIGL, PIGM, PIGN, PIGO, PIGP, PIGQ, PIGR, PIGS, PIGT, PIGU, PIGV,
PIGW, PIGX, PIGY, PIGZ, PIK3C2A, PIK3C2B, PIK3C2G, PIK3C3, PIK3CA, PIK3CB, PIK3CD, PIK3CG, PIK3IP1, PIK3R1, PIK3R2, PIK3R3, PIK3R4, PIK3R5, PIKFYVE, PILRA, PILRB, PINK1, PIP, PIP4K2B, PIP4P1,
PIP4P2, PIP5K1A, PIP5K1C, PIRT, PISD, PITPNB, PITPNM1, PITPNM2, PITPNM3, PJA2, PKD1, PKD1L1, PKD1L2, PKD2, PKD2L1, PKD2L2, PKDREJ, PKHD1, PKHD1L1, PKMYT1, PKP2, PKP4, PLA2G2A, PLA2G4A, PLA2G4C,
PLA2G4F, PLA2R1, PLAAT1, PLAAT2, PLAAT3, PLAAT4, PLAUR, PLB1, PLD1, PLD2, PLD3, PLD4, PLD5, PLD6, PLEK, PLEK2, PLEKHA1, PLEKHB1, PLEKHB2, PLEKHO1, PLET1, PLG, PLGRKT, PLLP, PLN,
PLOD1, PLOD2, PLOD3, PLP1, PLP2, PLPP1, PLPP2, PLPP3, PLPP4, PLPP5, PLPP6, PLPP7, PLPPR1, PLPPR2, PLPPR3, PLPPR4, PLPPR5, PLSCR1, PLSCR2, PLSCR3, PLSCR4, PLVAP, PLXDC1, PLXDC2, PLXNA1,
PLXNA2, PLXNA3, PLXNA4, PLXNB1, PLXNB2, PLXNB3, PLXNC1, PLXND1, PMEL, PMEPA1, PML, PMP22, PMPCB, PNLDC1, PNPLA2, PNPLA3, PNPLA6, PNPLA7, PNPLA8, PODXL, PODXL2, POFUT2, POFUT3, POFUT4, POM121,
POM121C, POMGNT1, POMGNT2, POMK, POMT1, POMT2, POPDC1, POPDC2, POPDC3, POR, PORCN, PPM1L, PPOX, PPP1R15A, PPP1R3A, PPP1R3F, PPP2R1B, PPP3CB, PPT1, PRAF2, PRCD, PREB, PRF1, PRIMA1, PRKAA1,
PRKACA, PRKAR1A, PRKAR2A, PRKAR2B, PRKCG, PRKCI, PRKCQ, PRKCZ, PRKD1, PRKG2, PRLHR, PRLR, PRND, PRNP, PROCR, PROKR1, PROKR2, PROM1, PROM2, PROS1, PRPH2, PRR7, PRRG1, PRRG2, PRRG3,
PRRG4, PRRT1, PRRT2, PRRT3, PRRT4, PRSS21, PRSS22, PRSS42P, PRSS55, PRSS8, PRTG, PSAP, PSCA, PSD2, PSD3, PSEN1, PSEN2, PSENEN, PSKH1, PTAFR, PTCH1, PTCH2, PTCHD1, PTCHD3, PTCHD4,
PTCRA, PTDSS1, PTDSS2, PTEN, PTGDR, PTGDR2, PTGDS, PTGER1, PTGER2, PTGER3, PTGER4, PTGES, PTGES2, PTGFR, PTGFRN, PTGIR, PTGIS, PTGS1, PTGS2, PTH1R, PTH2R, PTK2, PTK2B, PTK6, PTK7,
PTP4A1, PTPA, PTPN1, PTPN22, PTPN3, PTPN4, PTPN5, PTPN6, PTPN7, PTPRA, PTPRB, PTPRC, PTPRCAP, PTPRD, PTPRE, PTPRF, PTPRG, PTPRH, PTPRJ, PTPRK, PTPRM, PTPRN, PTPRN2, PTPRO, PTPRQ,
PTPRR, PTPRS, PTPRT, PTPRU, PTPRZ1, PTTG1IP, PVR, PVRIG, PXMP2, PXMP4, PXYLP1, PYURF, QPCTL, QRFPR, QSOX1, QSOX2, RAB10, RAB13, RAB17, RAB18, RAB1A, RAB1B, RAB21, RAB25, RAB26

Set: Membrane part
